# Fanconi anemia complementation group D1

Organism: Homo sapiens
Source: Alliance of Genome Resources disease annotations
Evidence codes: IAGP association of genotype and phenotype; IEA electronic annotation

A Fanconi anemia that has material basis in homozygous or compound heterozygous mutation in the BRCA2 gene on chromosome 13q13.

Associated genes (1):
- BRCA2 (BRCA2 DNA repair associated): implicated via orthology, IEA based on Brca2 (Mmu) | implicated, IAGP

Identifier: DOID:0111089
Synonyms: FAD1; FANCD1
Parent terms: is a autosomal recessive disease; is a Fanconi anemia
